Organism: Homo sapiens
Source: Human Reference Atlas ASCT+B tables
Organ: spleen
References: https://doi.org/10.1371/journal.pone.0191019; https://doi.org/10.1007/s00418-020-01924-3

Protein markers (2):
CD271+, Smooth Muscle Actin+

Cell type: Splenic Pericyte, spleen
Located in: Sheathed capillary of spleen; Inner Mantle Zone; Superficial Mantle Zone
